Organism: Mus musculus
Source: TransmiR v3, ChIP-seq

Level 1: binding at a predicted promoter (35):
mmu-mir-12181, mmu-mir-3618, mmu-mir-9718, mmu-mir-12191, mmu-mir-6964, mmu-mir-344f, mmu-mir-7227, mmu-mir-219a-1, mmu-mir-1970c, mmu-mir-1306, mmu-mir-5135, mmu-mir-21a, mmu-mir-7019, mmu-mir-6236, mmu-mir-7012, mmu-mir-5130, mmu-mir-7065, mmu-mir-7669, mmu-mir-5099, mmu-mir-3473c, mmu-mir-6904, mmu-mir-5620, mmu-mir-132, mmu-mir-761, mmu-mir-1956,
mmu-mir-103-2, mmu-mir-101c, mmu-mir-107, mmu-mir-8097, mmu-mir-1199, mmu-mir-8105, mmu-mir-212, mmu-mir-1843a, mmu-mir-7031, mmu-mir-760

Level 2: binding at a promoter supported by high-throughput data (28):
- mmu-mir-193a
- mmu-mir-6914
- mmu-mir-29b-2
- mmu-mir-155
- mmu-mir-29c
- mmu-mir-7057
- mmu-mir-5106
- mmu-mir-1948
- mmu-mir-6374
- mmu-mir-3473g
- mmu-mir-744
- mmu-mir-5619
- mmu-mir-6970
- mmu-mir-1902
- mmu-mir-5616
- mmu-mir-7117
- mmu-mir-6931
- mmu-mir-8095
- mmu-mir-148b
- mmu-mir-7231
- mmu-mir-6971
- mmu-mir-3103
- mmu-mir-6915
- mmu-mir-5120
- mmu-mir-7042
- mmu-mir-6962
- mmu-mir-7661
- mmu-mir-1933

Transcription factor: Ubtf (upstream binding transcription factor, RNA polymerase I)
